# WBSCR22

Organism: Homo sapiens
Source: Harmonizome dataset MSigDB Cancer Gene Co-expression Modules
Set type: co-expressed gene
Association: gene-gene associations by co-expression of genes across collections of microarray samples
Measurement: gene expression by microarray or RNA-seq

Williams Beuren syndrome chromosome region 22. This gene encodes a protein containing a nuclear localization signal and an S-adenosyl-L-methionine binding motif typical of methyltransferases, suggesting that the encoded protein may act on DNA methylation. This gene is deleted in Williams syndrome, a multisystem developmental disorder caused by the deletion of contiguous genes at 7q11.23. Alternatively spliced transcript variants have been found. [provided by RefSeq, Feb 2011] (NCBI Entrez Gene Database, 114049)

Genes (36):
PFKFB2, STATH, ST3GAL2, RREB1, NCKIPSD, GRK2, PSG1, VAMP1, BUD23, PRSS16, CARD10, POU4F1, SULT4A1, PVT1, ZNF157, ADCYAP1, EFNA3, ZKSCAN3, SLC30A3, KRT2, IGSF9B, IGHMBP2, TRIM58, TNP1, PCBP3,
LY6G6C, MLANA, KAT7, CYP11A1, ATP1B2, KRT33A, KRT86, WNT10B, SLC12A4, MC2R, ITGA2B

Link: http://www.broadinstitute.org/gsea/msigdb/cards/CAR_WBSCR22
